NPPA
Homo sapiens, Enrichr library BioPlex 2017

Set type: proteins that physically interact with the named protein or belong to its complex
Resource: http://bioplex.hms.harvard.edu/

Genes (34):
- NDUFAF5 (NADH:ubiquinone oxidoreductase complex assembly factor 5)
- SMYD2 (SET and MYND domain containing 2)
- POF1B (POF1B actin binding protein)
- CPA4 (carboxypeptidase A4)
- OBSCN (obscurin, cytoskeletal calmodulin and titin-interacting RhoGEF)
- CST6 (cystatin E/M)
- SERPINB3 (serpin family B member 3)
- GDPD3 (glycerophosphodiester phosphodiesterase domain containing 3)
- PMPCB (peptidase, mitochondrial processing subunit beta)
- PMPCA (peptidase, mitochondrial processing subunit alpha)
- IVL (involucrin)
- ACADVL (acyl-CoA dehydrogenase very long chain)
- A2ML1 (alpha-2-macroglobulin like 1)
- PM20D1 (peptidase M20 domain containing 1)
- IMPA2 (inositol monophosphatase 2)
- ACP3 (acid phosphatase 3)
- NUDT8 (nudix hydrolase 8)
- ARG1 (arginase 1)
- CTSV (cathepsin V)
- NDUFAF7 (NADH:ubiquinone oxidoreductase complex assembly factor 7)
- TGM1 (transglutaminase 1)
- ME1 (malic enzyme 1)
- METAP1 (methionyl aminopeptidase 1)
- S100A9 (S100 calcium binding protein A9)
- PMVK (phosphomevalonate kinase)
- ALOX12B (arachidonate 12-lipoxygenase, 12R type)
- CAPNS2 (calpain small subunit 2)
- SERPINB4 (serpin family B member 4)
- SDR9C7 (short chain dehydrogenase/reductase family 9C member 7)
- JUP (junction plakoglobin)
- ALOX15B (arachidonate 15-lipoxygenase type B)
- PDF (peptide deformylase, mitochondrial)
- LCN2 (lipocalin 2)
- ECM1 (extracellular matrix protein 1)
